Organism: Caenorhabditis elegans
Source: WormEnrichr library Anatomic Associations WormBase 2018
Set type: genes associated with an anatomical structure

Genes (13):
cdh-3 efn-2 grd-5 grl-14 grl-26 grl-27 grl-4 inx-11 inx-12 inx-3 inx-5 inx-9 wrt-10

Gene list: anterior arcade cell(WBbt:0005794)
